# positive regulation of sodium ion transmembrane transport

Organism: Mus musculus
Source: Gene Ontology annotations
Aspect: biological process
Evidence codes: ISO sequence orthology

Any process that activates or increases the frequency, rate or extent of sodium ion transmembrane transport.

Genes annotated directly (3):
- Arf1 (ARF GTPase 1): involved in, ISO
- Nos1 (nitric oxide synthase 1, neuronal): involved in, ISO
- Prss8 (serine protease 8 (prostasin)): involved in, ISO

Further genes annotated to more specific terms (22):
Chp1, Fgf13, Fxyd2, Scn1b, Kif5b, Gper1, Atp1b3, Ank3, Fxyd6, Wnk3, Atp1b2, Fxyd3, Atp1b1, Wnk2, Fxyd1, Dnm2, Fxyd5, Tesc, Cnksr3, Fxyd7, Stk39, Fxyd4

Identifier: GO:1902307
Synonyms: positive regulation of sodium ion membrane transport; up regulation of sodium ion membrane transport; up regulation of sodium ion transmembrane transport; up-regulation of sodium ion membrane transport; up-regulation of sodium ion transmembrane transport; upregulation of sodium ion membrane transport
Parent terms: is a positive regulation of sodium ion transport; is a regulation of sodium ion transmembrane transport; is a positive regulation of cation transmembrane transport
Regulates: positively regulates sodium ion transmembrane transport
Child terms with annotated genes: positive regulation of sodium ion export across plasma membrane (10); positive regulation of sodium ion import across plasma membrane (2); positive regulation of sodium ion transmembrane transporter activity (10)
